Organism: Homo sapiens
Source: Harmonizome dataset GO Biological Process Annotations 2023
Set type: biological process
Association: gene-biological process associations from curated gene annotations
Measurement: association by literature curation

Genes (9):
- COL5A1 (collagen type V alpha 1 chain)
- COL5A2 (collagen type V alpha 2 chain)
- GLI3 (GLI family zinc finger 3)
- INTU (inturned planar cell polarity protein)
- NIPBL (NIPBL cohesin loading factor)
- SKI (SKI proto-oncogene)
- STRA6 (signaling receptor and transporter of retinol STRA6)
- TBX1 (T-box transcription factor 1)
- WDPCP (WD repeat containing planar cell polarity effector)

Gene list: sensory organ morphogenesis
Morphogenesis of a sensory organ. A sensory organ is defined as a tissue or set of tissues that work together to receive and transmit signals from external or internal stimuli. Morphogenesis is the process in which anatomical structures are generated and organized. Organs are commonly observed as visibly distinct structures, but may also exist as loosely associated clusters of cells that work together to perform a specific function or functions. (Gene Ontology, GO_0090596)
Link: http://amigo.geneontology.org/amigo/term/GO_0090596
